Gene list: Interleukin-10 anti-inflammatory signaling pathway
Species: Homo sapiens
Database: Enrichr library BioPlanet 2019
Set type: genes taking part in a curated pathway
Resource: https://tripod.nih.gov/bioplanet/

Genes (16):
STAT1, BLVRB, IL6, JAK1, MAP2K6, IL1A, STAT5A, TNF, BLVRA, MAP3K5, HMOX1, MAPK14, IL10RB, STAT3, IL10, IL10RA
